Organism: Caenorhabditis elegans
Source: Gene Ontology annotations
Aspect: cellular component
Evidence codes: EXP inferred from experiment; IBA biological aspect of ancestor; IDA direct assay; IEA electronic annotation; IMP mutant phenotype; ISS sequence or structural similarity

Genes annotated directly (21):
- ced-3 (Cell death protein 3 subunit p17): located in, EXP PMID:27723735; IEA
- cmd-1 (Calmodulin;EF-hand domain-containing protein): located in, IDA PMID:17716666
- cnep-1: located in, ISS
- fic-1 (Protein adenylyltransferase fic-1): located in, EXP PMID:27138431; IEA
- flr-1 (amiloride-sensitive sodium channel family protein): located in, IDA PMID:21518154
- gsp-2 (Serine/threonine-protein phosphatase PP1-beta): located in, IDA PMID:12837290
- maco-1 (Macoilin): is active in, IBA | located in, EXP PMID:21437263; IEA
- nepr-1: located in, ISS; IEA
- npp-10: located in, EXP PMID:12937276; EXP PMID:20335358; EXP PMID:28122936; IEA
- npp-14: located in, EXP PMID:27723735; IEA
- npp-15: located in, IDA PMID:19167330
- npp-19 (Nucleoporin NUP35): located in, EXP PMID:12937276; EXP PMID:35852146; IEA
- npp-22 (Nucleoporin ndc-1): located in, EXP PMID:35852146; IEA
- npp-5: located in, IMP PMID:22238360; IEA
- npp-7 (RanBP2-type domain-containing protein): located in, IDA PMID:19167330
- rpn-2 (26S proteasome non-ATPase regulatory subunit 1): located in, IDA PMID:18502617
- samp-1 (Transmembrane protein 201 homolog): is active in, IBA
- ttn-1 (Ig-like domain-containing protein;Titin;Titin homolog): located in, EXP PMID:16410549; IEA
- ufd-2 (Ubiquitin conjugation factor E4 ufd-2): located in, EXP PMID:27669035; IEA
- unc-83: located in, EXP PMID:11748140; EXP PMID:19605495; EXP PMID:20005871; EXP PMID:27697906; 1 more
- zyg-12 (Zygote defective protein 12): located in, EXP PMID:14697201; IEA

Genes annotated directly: located in, IEA (7):
- F54F2.9 (DnaJ homolog subfamily C member 1)
- gfrp-1 (GTP cyclohydrolase 1 feedback regulatory protein)
- lem-4 (Ankyrin repeat and LEM domain-containing protein 2 homolog)
- npp-12 (BIG2 domain-containing protein)
- npp-16
- npp-2
- sun-1 (Sun domain-containing protein 1)

Further genes annotated to more specific terms (18):
anc-1, C09B8.4, cec-4, cec-5, cec-8, emr-1, H04D03.2, lem-2, lmn-1, mel-28, nemp-1, sir-2.1, T10B11.5, tmem-120, uad-2, unc-84, vps-34, W08F4.3

GO term: nuclear membrane
Either of the lipid bilayers that surround the nucleus and form the nuclear envelope; excludes the intermembrane space.
Identifier: GO:0031965
Parent terms: is a organelle membrane; part of nuclear envelope
Child terms with annotated genes: nuclear inner membrane (15); nuclear outer membrane (6)
